Organism: Homo sapiens
Source: CellMarker 2.0
Tissue: Bone marrow
Condition: normal

Marker genes (129):
- S100A9 (S100 calcium binding protein A9): experiment (PMID 33301706)
- CXCL5 (C-X-C motif chemokine ligand 5): experiment (PMID 32470390)
- MSR1 (macrophage scavenger receptor 1): experiment (PMID 32470390)
- IL6ST (interleukin 6 cytokine family signal transducer): reported as CD130; company (PMID )
- IL2RB (interleukin 2 receptor subunit beta): reported as CD122; company (PMID )
- G0S2 (G0/G1 switch 2): experiment (PMID 32470390)
- Fc-epsilon RI-alpha: company (PMID )
- CCR4 (C-C motif chemokine receptor 4): reported as CD194; company (PMID )
- CEBPA (CCAAT enhancer binding protein alpha): experiment (PMID 32470390)
- CD45RA: company (PMID )
- FCGR3B (Fc gamma receptor IIIb): experiment (PMID 32470390)
- CD22 (CD22 molecule): experiment (PMID 33087716)
- ITGAV (integrin subunit alpha V): reported as CD51; company (PMID )
- TNFRSF10C (TNF receptor superfamily member 10c): experiment (PMID 32470390)
- IL3RA (interleukin 3 receptor subunit alpha): reported as CD123; company (PMID )
- FPR1 (formyl peptide receptor 1): experiment (PMID 32470390)
- CREB5 (cAMP responsive element binding protein 5): experiment (PMID 32470390)
- KIT (KIT proto-oncogene, receptor tyrosine kinase): reported as CD117; company (PMID )
- CCR3 (C-C motif chemokine receptor 3): reported as CD193; company (PMID )
- CSF1R (colony stimulating factor 1 receptor): reported as CD115; company (PMID ); experiment (PMID 32470390)
- CD1C (CD1c molecule): experiment (PMID 32470390)
- S100A12 (S100 calcium binding protein A12): experiment (PMID 32470390)
- MHC class II: company (PMID )
- GM2A (ganglioside GM2 activator): experiment (PMID 32470390)
- BST1 (bone marrow stromal cell antigen 1): experiment (PMID 32470390)
- CD34 (CD34 molecule): company (PMID )
- SPN (sialophorin): reported as CD43; company (PMID )
- SCARB2 (scavenger receptor class B member 2): experiment (PMID 32470390)
- IL12RB1 (interleukin 12 receptor subunit beta 1): reported as CD212; company (PMID )
- ST2 (suppression of tumorigenicity 2): company (PMID )
- PTGDR2 (prostaglandin D2 receptor 2): reported as CD294; company (PMID )
- CD200R1 (CD200 receptor 1): reported as CD200R; company (PMID )
- GYPA (glycophorin A (MNS blood group)): experiment (PMID 32325141)
- FASLG (Fas ligand): reported as CD178; company (PMID )
- MS4A4A (membrane spanning 4-domains A4A): experiment (PMID 32470390)
- FUT4 (fucosyltransferase 4): reported as CD15; company (PMID ); experiment (PMID 32470390)
- TLR2 (toll like receptor 2): reported as CD282; company (PMID )
- ATG7 (autophagy related 7): experiment (PMID 32470390)
- CYBB (cytochrome b-245 beta chain): experiment (PMID 32470390)
- PECAM1 (platelet and endothelial cell adhesion molecule 1): reported as CD31; company (PMID )
- VCAM1 (vascular cell adhesion molecule 1): reported as CD106; company (PMID )
- CD33 (CD33 molecule): reported as SIGLEC3; company (PMID ); experiment (PMID 32470390)
- MME (membrane metalloendopeptidase): reported as CD10; company (PMID )
- PTPRC (protein tyrosine phosphatase receptor type C): reported as CD45; company (PMID )
- CD84 (CD84 molecule): company (PMID )
- ME1 (malic enzyme 1): experiment (PMID 32470390)
- CLEC5A (C-type lectin domain containing 5A): experiment (PMID 32470390)
- S100A8 (S100 calcium binding protein A8): experiment (PMID 33301706)
- CRISPLD2 (cysteine rich secretory protein LCCL domain containing 2): experiment (PMID 32470390)
- CD80 (CD80 molecule): company (PMID ); review (PMID 33203843)
- CD38 (CD38 molecule): company (PMID )
- SULT1C2 (sulfotransferase family 1C member 2): experiment (PMID 32470390)
- ITGA6 (integrin subunit alpha 6): reported as CD49f; company (PMID )
- CCR5 (C-C motif chemokine receptor 5): reported as CD195; company (PMID )
- CD244 (CD244 molecule): company (PMID )
- EMP1 (epithelial membrane protein 1): experiment (PMID 32470390)
- HLA-DRA (major histocompatibility complex, class II, DR alpha): experiment (PMID 32470390); review (PMID 33203843)
- FCGR3A (Fc gamma receptor IIIa): reported as CD16; company (PMID ); experiment (PMID 32470390)
- MRC1 (mannose receptor C-type 1): reported as CD206; company (PMID )
- Lyz2: experiment (PMID 30679799)
- THBD (thrombomodulin): reported as CD141; company (PMID )
- CEACAM3 (CEA cell adhesion molecule 3): experiment (PMID 32470390)
- CD78: company (PMID )
- CD177 (CD177 molecule): company (PMID )
- ZAP70 (zeta chain of T cell receptor associated protein kinase 70): company (PMID )
- FPR2 (formyl peptide receptor 2): experiment (PMID 32470390)
- CD69 (CD69 molecule): company (PMID )
- PCOLCE2 (procollagen C-endopeptidase enhancer 2): experiment (PMID 32470390)
- ITGAM (integrin subunit alpha M): experiment (PMID 32470390)
- CXCR3 (C-X-C motif chemokine receptor 3): reported as CD183; company (PMID )
- NOS2 (nitric oxide synthase 2): company (PMID )
- DYSF (dysferlin): experiment (PMID 32470390)
- IL2RA (interleukin 2 receptor subunit alpha): reported as CD25; company (PMID )
- PROM1 (prominin 1): experiment (PMID 32325141)
- CD86 (CD86 molecule): company (PMID )
- CD83 (CD83 molecule): experiment (PMID 32470390)
- VEGFA (vascular endothelial growth factor A): reported as VEGF; company (PMID )
- CD14 (CD14 molecule): company (PMID ); experiment (PMID 32470390)
- MARCO (macrophage receptor with collagenous structure): company (PMID ); experiment (PMID 32470390)
- IL17RA (interleukin 17 receptor A): reported as CD217; company (PMID )
- COL8A2 (collagen type VIII alpha 2 chain): experiment (PMID 32470390)
- CD40 (CD40 molecule): company (PMID )
- FCAR (Fc alpha receptor): experiment (PMID 32470390)
- IL18R1 (interleukin 18 receptor 1): reported as CD218a; company (PMID )
- ITGA4 (integrin subunit alpha 4): company (PMID )
- LY75 (lymphocyte antigen 75): reported as CD205; company (PMID )
- CD81 (CD81 molecule): company (PMID )
- PTGDS (prostaglandin D2 synthase): experiment (PMID 32470390)
- VNN3P (vanin 3, pseudogene): reported as VNN3; experiment (PMID 32470390)
- ANPEP (alanyl aminopeptidase, membrane): reported as CD13; company (PMID )
- FCN1 (ficolin 1): experiment (PMID 34349096)
- ELANE (elastase, neutrophil expressed): experiment (PMID 33301706)
- CTSK (cathepsin K): experiment (PMID 32470390)
- CD93 (CD93 molecule): experiment (PMID 32470390)
- FCGR2A (Fc gamma receptor IIa): reported as CD32; company (PMID )
- CD24 (CD24 molecule): company (PMID )
- FCER2 (Fc epsilon receptor II): reported as CD23; company (PMID )
- PDE4B (phosphodiesterase 4B): experiment (PMID 32470390)
- SIGLEC5 (sialic acid binding Ig like lectin 5): experiment (PMID 32470390)
- CD198: company (PMID )
- CD9 (CD9 molecule): company (PMID )
- CD165: company (PMID )
- CCL7 (C-C motif chemokine ligand 7): experiment (PMID 32470390)
- SIGLEC1 (sialic acid binding Ig like lectin 1): reported as CD169; company (PMID )
- CCR2 (C-C motif chemokine receptor 2): reported as CD192; company (PMID )
- LILRB2 (leukocyte immunoglobulin like receptor B2): experiment (PMID 32470390)
- SIGLEC8 (sialic acid binding Ig like lectin 8): company (PMID )
- ITGAX (integrin subunit alpha X): review (PMID 33203843)
- TCR alpha/beta: company (PMID )
- SPI1 (Spi-1 proto-oncogene): experiment (PMID 32470390)
- CEACAM8 (CEA cell adhesion molecule 8): reported as CD66b; company (PMID )
- ENPP3 (ectonucleotide pyrophosphatase/phosphodiesterase 3): reported as CD203c; company (PMID )
- FLT3 (fms related receptor tyrosine kinase 3): company (PMID ); experiment (PMID 32325141, 32470390)
- CSF3R (colony stimulating factor 3 receptor): experiment (PMID 32470390)
- SELL (selectin L): reported as CD62L; company (PMID )
- CD163 (CD163 molecule): company (PMID ); experiment (PMID 32470390)
- MPO (myeloperoxidase): experiment (PMID 33301706)
- CD45RO: company (PMID )
- CD68 (CD68 molecule): company (PMID ); experiment (PMID 32470390); review (PMID 33203843)
- CHIT1 (chitinase 1): experiment (PMID 32470390)
- TLR4 (toll like receptor 4): reported as CD284; company (PMID ); review (PMID 33203843)
- CHI3L1 (chitinase 3 like 1): experiment (PMID 32470390)
- CD3: company (PMID ); experiment (PMID 33087716)
- TLR9 (toll like receptor 9): reported as CD289; company (PMID )
- CD48 (CD48 molecule): company (PMID )
- CD19 (CD19 molecule): experiment (PMID 33087716)
- DNASE2B (deoxyribonuclease 2 beta): experiment (PMID 32470390)
- CLEC7A (C-type lectin domain containing 7A): company (PMID )
- CD4 (CD4 molecule): company (PMID )

Cell type: Myeloid cell, Bone marrow
Cell Ontology: CL:0000763
Papers: CEBPA-mutated leukemia is sensitive to genetic and pharmacological targeting of the MLL1 complex. Leukemia 2019 (PMID 30679799) | Defective Sec61α1 underlies a novel cause of autosomal dominant severe congenital neutropenia. The Journal of allergy and clinical immunology 2020 (PMID 32325141) | Extensive Remodeling of the Immune Microenvironment in B-cell Acute Lymphoblastic Leukemia. Cancer cell 2020 (PMID 32470390) | Clonal evolution of acute myeloid leukemia revealed by high-throughput single-cell genomics. Nature communications 2020 (PMID 33087716) | Chromatin accessibility landscapes of skin cells in systemic sclerosis nominate dendritic cells in disease pathogenesis. Nature communications 2020 (PMID 33203843) | Heterogeneous bone-marrow stromal progenitors drive myelofibrosis via a druggable alarmin axis. Cell stem cell 2020 (PMID 33301706) | Dysregulated hematopoiesis in bone marrow marks severe COVID-59. Cell discovery 2021 (PMID 34349096)
